# neuron-neuron synaptic transmission (GO:0007270)

Organism: Mus musculus
Source: miEAA, GO Annotations indirect mature

microRNAs (89):
- mmu-miR-105
- mmu-miR-1191a
- mmu-miR-136-5p
- mmu-miR-144-3p
- mmu-miR-148a-3p
- mmu-miR-149-5p
- mmu-miR-150-5p
- mmu-miR-152-3p
- mmu-miR-17-5p
- mmu-miR-1894-3p
- mmu-miR-18a-5p
- mmu-miR-190a-5p
- mmu-miR-1964-5p
- mmu-miR-1971
- mmu-miR-1981-5p
- mmu-miR-19a-3p
- mmu-miR-19b-3p
- mmu-miR-205-5p
- mmu-miR-20a-5p
- mmu-miR-214-3p
- mmu-miR-216a-5p
- mmu-miR-217-5p
- mmu-miR-21a-5p
- mmu-miR-223-3p
- mmu-miR-23a-5p
- mmu-miR-26a-5p
- mmu-miR-26b-5p
- mmu-miR-290a-5p
- mmu-miR-291a-3p
- mmu-miR-292a-5p
- mmu-miR-294-3p
- mmu-miR-295-3p
- mmu-miR-297a-5p
- mmu-miR-301a-3p
- mmu-miR-302a-3p
- mmu-miR-302b-3p
- mmu-miR-302d-3p
- mmu-miR-3064-5p
- mmu-miR-3082-5p
- mmu-miR-3085-3p
- mmu-miR-3087-3p
- mmu-miR-30a-5p
- mmu-miR-30b-5p
- mmu-miR-30c-5p
- mmu-miR-30d-5p
- mmu-miR-30e-5p
- mmu-miR-3110-5p
- mmu-miR-324-3p
- mmu-miR-335-3p
- mmu-miR-340-5p
- mmu-miR-342-3p
- mmu-miR-344d-3p
- mmu-miR-344e-3p
- mmu-miR-3470b
- mmu-miR-3473a
- mmu-miR-34b-5p
- mmu-miR-365-3p
- mmu-miR-369-3p
- mmu-miR-374b-5p
- mmu-miR-384-5p
- mmu-miR-3964
- mmu-miR-410-3p
- mmu-miR-425-5p
- mmu-miR-466d-5p
- mmu-miR-466f-5p
- mmu-miR-466h-5p
- mmu-miR-466i-5p
- mmu-miR-466j
- mmu-miR-466k
- mmu-miR-466l-5p
- mmu-miR-466m-3p
- mmu-miR-466m-5p
- mmu-miR-466o-3p
- mmu-miR-466q
- mmu-miR-486a-5p
- mmu-miR-494-3p
- mmu-miR-499-5p
- mmu-miR-5119
- mmu-miR-5125
- mmu-miR-5127
- mmu-miR-539-5p
- mmu-miR-568
- mmu-miR-669m-5p
- mmu-miR-687
- mmu-miR-696
- mmu-miR-706
- mmu-miR-758-3p
- mmu-miR-7b-5p
- mmu-miR-875-3p
